Gene list: canonical Wnt signaling pathway (GO:0060070)
Species: Caenorhabditis elegans
Database: WormEnrichr library GO Biological Process AutoRIF
Set type: genes linked to the term through PubMed papers that mention both

Genes (42):
mig-5, col-71, col-49, sir-2.1, wrm-1, egl-20, prkl-1, mig-13, sys-1, bar-1, lin-12, pop-1, pha-4, mom-4, lig-4, max-2, dyf-11, bli-1, eel-1, mom-5, mab-5, vang-1, gsk-3, axl-1, kin-19,
col-38, ced-10, mig-1, ceh-12, dpy-19, mdl-1, lin-17, apr-1, unc-4, elt-3, lit-1, lin-44, pqm-1, let-502, pry-1, lin-39, daf-16
